# SREBF1

Organism: Homo sapiens
Source: Enrichr library Enrichr Submissions TF-Gene Coocurrence
Set type: genes that most often occur with a transcription factor in gene lists submitted by users
Resource: http://amp.pharm.mssm.edu/Enrichr

Genes (299):
ABCA1, ABCB1, ABCG1, ACACA, ACLY, ACSS2, ACTB, ACTG1, ACTN4, ADGRG1, ADM, AGRN, AHNAK, ALDOA, ALDOC, ANGPTL4, ANXA1, ANXA2, APOE, APP, ATF3, ATF4, AURKB, B2M, BCL3,
BCL6, BHLHE40, BSG, BTG1, BTG2, C3, CAV1, CCN1, CCN2, CCND1, CCND2, CD44, CD74, CD81, CD9, CDKN1A, CEBPA, CEBPB, CEBPD, CELSR1, CHEK2, CIRBP, CITED2, CKB, CLU,
COL18A1, COL1A1, COMT, CPT1A, CSRP1, CST3, CSTB, CTDSP2, CTNNB1, CTSB, CTSD, CXXC5, DBI, DBP, DDIT3, DDIT4, DDOST, DDR1, DDR2, DHCR24, DHCR7, DHRS3, DLC1, DNPEP, DPYSL2,
DUSP1, DUSP6, EFNA1, EGFR, EGR1, ELOVL6, ENO1, EPAS1, EPHX1, ESR1, ETS1, EZR, F3, FABP5, FADS1, FADS2, FANCA, FASN, FDFT1, FDPS, FGFR1, FKBP5, FLNA, FLNB, FN1,
FOS, FOSL2, FOXO1, FOXO3, FSCN1, FTH1, G0S2, GADD45A, GADD45B, GADD45G, GAPDH, GDF15, GJA1, GLUL, GNAI2, GPI, GPX4, GRN, GSN, H1-2, HERPUD1, HES1, HHAT, HIF1A, HMGCS1,
HMOX1, HOOK1, HOOK2, HSP90AA1, HSP90AB1, HSPA5, HSPA8, HSPB1, HSPG2, ICAM1, ID1, ID2, ID3, IDI1, IER2, IER3, IFITM3, IGF1R, IGFBP2, IGFBP3, IGFBP4, IGFBP5, INSIG1, IRF1, IRF7,
IRS2, ITGA6, ITM2C, JUN, JUNB, JUND, JUP, KLF10, KLF13, KLF4, KLF6, KLF9, KRT8, LDHA, LDLR, LGALS1, LGALS3, LGALS3BP, LITAF, LMNA, LPIN1, LPL, LRIG1, LRP1, LSS,
LY6E, MAFB, MFGE8, MGLL, MGST1, MID1IP1, MKNK2, MRPS12, MRPS7, MRTFA, MSMO1, MT2A, MXI1, MYC, MYH9, NCOA3, NCOR2, NDRG1, NFE2L2, NFIA, NFIB, NFIC, NFIX, NFKBIA, NHERF1,
NOTCH1, NR1D1, NR3C1, NR4A1, P4HB, PCDHB16, PDPK1, PER1, PFKFB3, PHGDH, PHLDA1, PIK3R1, PIM1, PIM3, PKM, PKN1, PLEC, PLIN2, PLPP3, PLXNB2, PMP22, POLR1G, PPARG, PRG2, PRKCSH,
PRNP, PSAP, PSAT1, PTP4A3, PTPRF, PXDN, RAI1, RARA, RHOB, RUNX1, RXRA, S100A10, S100A4, S100A6, SAT1, SCARB1, SCD, SDC4, SERPINB8, SERPINE2, SERPINH1, SGK1, SLC16A3, SLC1A5, SLC2A1,
SLC38A2, SLC3A2, SLC6A6, SLC7A5, SMAD3, SMAD7, SMIM29, SOAT2, SOCS3, SOX4, SOX9, SP1, SPARC, SPP1, SQLE, SQSTM1, SREBF2, STAT1, STAT3, SULF2, TAGLN2, TCF3, TCF4, TFRC, TGIF1,
TGM2, THBS1, TIMP2, TIMP3, TINAGL1, TNFRSF1A, TNS3, TRAF3, TSC22D1, TSC22D3, TUBA1A, TUBA4A, TUBB2A, TXNIP, UBC, UCP2, VEGFA, VIM, VSIG2, XBP1, ZFP36, ZFP36L1, ZFP36L2, ZMIZ1
